Gene set: deafness
Species: Mus musculus (genes given as human orthologs)
Database: Harmonizome dataset MPO Gene-Phenotype Associations
Description: A decreased magnitude of the sensory perception of sound. (Human Phenotype Ontology, HP_0000365)
Link: http://www.informatics.jax.org/searches/Phat.cgi?id=MP:0001967
Set type: phenotype
Association: gene-phenotype associations from phenotyping studies of knockout mice
Measurement: association by various assays depending on phenotype

Genes (91):
ACAN, ACTG1, ADGRV1, ALG10, APOE, AQP4, ARSA, ATOH1, ATP2B2, AXIN1, BARHL1, BDNF, CACNA1D, CASP3, CDH23, CLDN11, CLDN14, CLDN9, CLIC5, CLRN1, CSF1R, CTNNB1, EDNRB, ELMOD1, EMX2,
ESPN, EYA1, FBXO11, FBXO2, FGF20, FGFR3, FIGN, FOXI1, GFI1, GJB6, GRXCR1, GUSB, IDUA, KCNQ1, KIT, LHFPL5, LMX1A, LOC102723475, LRTOMT, MARVELD2, MCOLN3, MECOM, MIR96, MSRB3, MYO15A,
MYO6, MYO7A, NDP, OCM, OTOF, OTOG, OTOS, PAX8, PCDH15, PDZD7, PMP22, POU3F4, POU4F3, PSAP, PTPRQ, RDX, S1PR2, SALL1, SCARB2, SLC12A2, SLC12A6, SLC12A7, SLC17A8, SLC26A4, SLC26A5,
SLC4A2, SOD1, SOX2, SPTBN4, SRRM4, TGIF1, THRB, TMC1, TMIE, TMPRSS3, TNFRSF11B, TRIOBP, TSHR, USH1C, USH1G, WHRN
